Organism: Homo sapiens
Source: ChEA3 tissue library, lymphatic
Content: genes co-expressed with the factor in samples of this tissue

Co-expressed genes (300):
RP11-1223D19.1, REP15, LINC03124, LRRC7, GPR162, RP11-1223D19.2, CCDC196, RP13-512J5.1, RP11-23J9.6, RP13-33H18.1, ALX3, RP11-55J15.2, SCAMP1, XXBAC-BPG32J3.20, RP11-50E11.2, RP11-407P15.1, C16orf82, FAM187A, RP11-236F9.2, PPP1R2P1, AC016582.2, RP11-403I13.9, XX-FW81066F1.2, AC004381.8, RPS21P4,
GPR79P, PFN1P3, ZNRF2P2, SEC22B, INHCAP, RPL23AP87, RP11-403I13.4, RP11-104G3.2, CATSPERZ, MTRF1L, CST13P, RNY4P13, PKD1L3, RP11-574E24.3, GLUD1P2, ZBTB45P1, OR5BK1P, SEPTIN14P19, SYNJ2BP-COX16, RP11-382B18.5, CSPG4P5, TRIOBP, CYP4F25P, TUBA3C, NUPR2,
PPP1R2, RP11-69H7.2, CXorf51B, PFN1P6, ULK4P2, SPAAR, OR2C3, ABHD16A, CR848007.2, CTD-2666L21.1, RP11-266K4.1, RP11-262H14.11, E2F4, AC000095.12, RP11-402G3.3, SMURF2P1, RP11-505K9.4, STRIP1, DEFB109D, RP11-23J9.7, MRPL35P3, AC010547.9, LINC00674, SLC30A5, NR2E3,
RP11-108M9.5, BMS1P3, RP11-84A14.6, RP11-756A22.7, UBXN8, ADRB3, RP5-937E21.8, DNAAF4, PDZK1P1, PPP1R2B, CCDC192, NKX6-2, HCG27, SULT1A2, RP11-249L12.1, PSPC1P1, ATE1OSP, PAIP2, AC096579.13, H3P4, RP11-111F5.5, RBBP4P2, POLDIP2, MGAT2, AC009120.3,
RP3-511B24.5, SUGT1P1, CCDC150P1, H2BC1, CD99P1, HSFY2, TRGV1, PRM2, ADAM7, AF011889.5, RPL23AP34, AC108938.5, TSTD3P, TSSK1B, AC007272.3, RP11-369J21.13, GS1-259H13.13, PINK1, AC005779.2, RP13-210D15.9, TPTE, TAS2R1, VPS11, BP-2171C21.2, TP53TG3D,
TRPC5OS, AC025263.3, GCSHP3, DDN, RP11-690I21.3, PRSS51, CSPG4P11, ESRRAP2, C1QTNF9B, OR7E47P, RP3-461F17.3, ERVMER34-1, RP11-343C2.7, RP11-402G3.5, DCAF8L2, PDPK2P, ST3GAL1P1, ANKRD20A5P, RP11-123K3.4, RP11-458D21.5, SMIM2, BBOF1, RP4-777O23.3, AC027612.6, HOXA7,
ADAM20P1, RP11-795F19.5, ST7, CCDC180, SUGT1, AC007875.2, RP11-553K23.2, RP11-141C7.2, ANKRD18CP, INCA1, AC144568.4, SMIM10L2B, OR2A1, RP11-322N21.2, BMS1P4, AC023908.1, NPPA, GNRHR, PTCHD3P1, CT83, LRRC37BP1, BMS1P21, ZNF518A, RP11-755J8.1, ZNF705EP,
RP11-113C12.4, NBDY, RP11-113D6.10, HCG22, RP11-6L6.2, SERGEF, SRP54-AS1, RPL23AP53, YTHDF3, POM121L9P, RP11-453E17.3, FTCDNL1, PDXDC1, AC093642.5, PFN1P4, BMS1P7, RP11-250H24.2, CCDC197, RP11-244E17.1, ARMH4, NSFL1C, ZFP90, HAPSTR1, RP11-611O2.3, SPNS1,
RP11-74M13.5, ERMAP, NBPF1, RP11-6B6.3, RP11-295P9.13, RFX4, CTD-2547E10.6, RP11-96C23.11, RP1-37E16.12, RP11-392E22.5, RNASE11, PDPR, RP11-343C2.9, ZNF629, RP11-145E5.5, RP11-697N18.3, RP11-128B16.5, CTD-2313N18.7, AC010980.2, RAB28P5, RP1-302G2.5, AGAP12P, CCPG1, RP1-172N19.1, MDP1,
ALG1L2, BMS1, KIAA1614, ACSM5, RP11-474N8.9, RP11-303G3.6, KCNJ13, DEFB109A, AC213203.1, AAMDC, RP11-763B22.3, ABO, RAB3A, GS1-600G8.4, AC092651.1, RP11-27I1.4, TMEM191B, WASHC2EP, INSL6, RP1-152L7.5, DEFB109B, RP11-403P17.5, RP11-495P10.10, PGBD4P3, FIGNL2,
SUGT1P3, CH17-478G19.2, RPSAP65, RP11-211N8.3, IFT70B, AC027682.1, OS9, XXBAC-BPG181B23.6, TMEM202, LA16C-306E5.2, ZCCHC18, TUBA3E, RASA4DP, UCHL3, GFOD3P, RP4-614O4.11, TBC1D14, RP1-172H20.4, MRPS31P4, MIPEPP3, RP11-73B2.6, CSPG4P10, ENPP7P1, FUT4, ANKRD20A1,
GS1-114I9.3, AP005242.1, CDIPTOSP, MATN1, ZBED1, AC008694.3, PCBP2, NBPF5P, TAOK1, MRPL36, OVCA2, CASP8AP2, RP11-504P24.3, EIF4ENIF1, TRIM26BP, RP11-215A19.2, CC2D2B, FAM236A, TZMP1, KCTD11, SELENON, DCP1A, CWC15, ZBTB45, RP3-465N24.5

Transcription factor: HOXA3 (homeobox A3)
